# Tight junction interactions

Organism: Homo sapiens
Source: miEAA, miRPathDB Reactome mature

microRNAs (1):
hsa-miR-4639-5p
